Transcription factor: ELF4 (E74 like ETS transcription factor 4) (part 2 of 2)
Species: Homo sapiens
Database: TFLink, small- and large-scale evidence

Targets, continued:
FMO5, GOSR2, ZRANB2, KDM4C, ZNF334, PURA, NDUFB11, PCM1, ELP6, CRELD1, CCDC126, DDX6, HNRNPU, RNF146, ZNF175, WDR70, KBTBD7, VPS13B, ID3, AXDND1, LRIF1, FADS2, ZBED11, EEF1A1, RPAP3,
PRR14L, PROKR1, PARP9, SPDYC, HHEX, FUCA1, TMEM258, GPATCH3, ENO1, COPS3, CRHR1, MTPN, CTTNBP2, HSPA8, TP53RK, RPS14, DCAF4, HOXC5, SECISBP2, CTDSPL2, UFC1, SAR1A, SACK1A, LIAS, PRXL2B,
ARHGDIA, BDP1, BRF2, SLC9A6, ZNF18, ZNF84, RNF185, CDKL3, SMAP2, PDAP1, RAD18, RPS6, DNM1L, H2BC11, ITGB3BP, FBXO4, NLK, PLBD2, R3HDM1, ST3GAL2, SLC16A13, CRYZ, BRMS1, NID2, BNIP1,
USE1, MGST2, NR2C2, FOXRED2, TANGO2, ACTR2, NDUFAF3, TRMT10B, CCDC51, FBXO46, PRPSAP1, MRPS18B, TSR2, MTM1, SLC2A3, PER1, CUTA, DORIP1, C11orf24, TMEM129, G6PC3, TMEM143, TMPRSS4, C2CD3, VAPA,
PEF1, PIM3, RPL34, RERE, CSNK2A1, SRBD1, COQ8B, ZFPM1, TIMM8B, MCAT, UNC13D, ARFGEF2, PSMG2, TRGV8, ANAPC1, NOL12, C5orf34, TRIM35, ZNF776, PROX1, ESF1, ZNF552, ACO2, PPM1G, FAM228B,
TULP4, PRMT9, FBH1, UBR1, CEP295, CNOT8, SLC35A2, CYB5R4, PSMD7, FBXO9, SURF6, FDXR, PHF1, FAM117A, RAB8B, MTO1, DNAJC8, PRRG2, NUDT2, RCC2, VIPAS39, IFRD2, MINDY3, PUSL1, TSLIG3A,
POLB, KLK1, OTUB1, HCFC1R1, PTBP1, RPS27L, VPS50, ERMAP, LEPR, GANAB, H2AC20, POLR2I, MADD, MBD1, ZNF526, SLC49A4, PADI2, ZNF410, TYW1, ZNF805, HNRNPD, C18orf32, SUGP2, SLC33A2, SCAND1,
HPF1, PHF2, WASHC5, CAMTA1, MORC3, VPS4A, PPT1, CTDSP2, QNG1, ZNF207, LEO1, CDK2AP2, SON, FTO, FEM1A, STMN3, MTHFSD, PTPN1, TNRC6C, RXFP4, CENPL, LAMA2, TSC22D4, CSTF2T, FIRRM,
CDK10, DDX49, RAB5C, ZFP14, PPFIA3, RAB11FIP2, FRYL, VPS25, TBCB, NUP155, SLC22A15, WDFY2, ZSCAN5A, PBLD, ANXA4, ADGRG3, NDUFAF5, BTN2A2, RPAIN, ADD1, TCTA, HP1BP3, HSPH1, CEP76, TICAM2,
ZNF408, DEPDC4, GDF11, ESYT1, SLC25A4, POLH, FBXO15, CEBPZ, POLR3A, POLR3C, CSAG1, RINL, STX4, CCNB1IP1, HNRNPA2B1, TBC1D31, FAM124B, NUP50, VRK3, RCAN3, NSUN4, LRRC47, MIPOL1, NINJ2, DPM2,
SELENBP1, CCDC90B, MUS81, P2RY1, MARS2, ECT2, PTDSS2, PSMB10, KRT8, RBSN, STX1B, XPO5, HDAC8, TRMT5, SPOPL, UBE3D, HNRNPUL1, L3HYPDH, RBM6, OARD1, DNM2, NOC4L, RPL37A, MLH1, ELMO2,
ITGB1, ZNF622, GGCX, NOSIP, L3MBTL2, TRAPPC11, TNS2, AVL9, MZF1, CCT6B, ARF3, ZNF254, SPAG5, PSMD13, CWC22, STOML1, MSL3, ARPC4, C15orf40, BSCL2, GPSM3, NR1H2, DIS3L2, AKAP10, ASF1A,
POLR2B, PTP4A2, CHMP7, ZNF766, RWDD2A, PRKRA, IPO8, TMEM204, FDPS, NARS1, ARHGAP12, ZNF530, YME1L1, ENPP3, ZNF350, OSBP, TSPYL1, RTEL1-TNFRSF6B, PGAM5, CDH24, PSMC3, CARD9, EHD4, CDK12, MRPL30,
PAGE5, ADO, KDM5A, TMEM50A, CCT5, CFAP95, CAMTA2, SEC23IP, TM2D2, PTGES2, USF1, CCND3, ZNF26, RC3H2, JRK, FAM222A, ARRDC2, ATP11A, CLBA1, JAK1, TMEM123, ENY2, JTB, RSPRY1, USP48,
CHMP4A, GPATCH8, SYT5, MRPS10, REDIC1, HERC3, ADSL, FASTKD2, LBHD1, LRRC46, NDUFS8, ADGRE5, DDX18, FAM114A2, SAGE1, LAPTM4B, AAMP, UQCC1, VPS11, RBM12B, PEX3, TARS2, MTTP, ATP6V0E1, GAB3,
JUND, CWC27, NARF, CARS1, DPM1, PPP1R37, ATP5MF-PTCD1, CTNS, IVNS1ABP, XRCC4, PI4KA, RPL23A, CKS2, UBALD1, TRAF6, KBTBD8, DDOST, APH1A, TMBIM6, GHRL, FZR1, ZNF501, TTI1, CDC42, LRRC59,
ATF7-NPFF, BTBD10, FARSB, AGPAT4, NFKB1, BRD10, TLN1, CENPX, CTNNA2, SAP18, TIMM9, FAR2, METTL4, NEK8, MLEC, PPP1R15A, DPM3, ISG20L2, ANKRD18A, MRPS25, DTX3L, FBXO36, DNAJC13, RIOK3, GORASP2,
MAPKBP1, ATP6V1H, DELE1, WWOX, MBTD1, ATP13A4, RNF40, COMMD6, MYO1C, RPRD1B, LTBP4, NEURL2, NUDT18, PAICS, ATP8A1, GLUD1, ZNF879, XRN2, PKIB, PIGBOS1, BUB1B, GLG1, C19orf84, RASSF3, RTCA,
ALG8, CCNL2, TRIM33, ZNF594, ABCD3, CEP43, HIGD2B, USP8, FSD1, CTSB, WDTC1, PCTP, CALM2, C10orf143, C17orf100, EPS8L2, ZNF280C, CHCHD4, ZNF429, H1-10, ZNF83, NUDT13, RNFT1, GCC1, WDR53,
HDLBP, STK25, DRC3, C6orf52, GOLPH3, TMEM175, CHD2, ARHGEF7, NBPF11, ATP6AP2, ZNF318, NUDCD3, TMEM101, LDB1, ZNF236, TOR4A, SHISA5, LAMP1, UBE2D1, BIRC6, RSPH3, ZKSCAN3, CLPX, PIP4P1, LRG1,
FBXO33, GALE, VAMP4, PRKD1, IFTAP, SYMPK, COX7A2, RGS12, CCNT2, CYB561A3, AAK1, LARP4, RSKR, SGMS1, WASHC4, RAB11B, CCNQ, PEAK1, ERH, ZMPSTE24, LIPT1, IARS1, SPATA2, GSTO2, TPI1,
COMMD4, SF3B6, EEF1E1, CTNNB1, CSTF1, ALG2, GPKOW, IWS1, IBTK, COA4, TOP3B, RNF224, KRIT1, TRAPPC14, PIGW, DDX53, SINHCAF, SLC67A2, DAGLB, SPSB3, LRCH3, TRUB2, CCDC124, AP1G1, YIF1B,
RND2, YIPF1, PSCA, PIK3CD, RAE1, SLFN13, SPIDR, RAB7A, TBCC, ST20, RAB2B, SPECC1, ZFP62, SNX17, H4C1, NIPBL, RNASEH1, TXNL1, COPG1, ADPGK, ZNF17, HBE1, NMRAL1, NEK11, ERP44,
CXCL16, MFSD1, MMACHC, CA13, B3GNT5, ZNF525, MYBBP1A, KMT2D, PACSIN2, METTL18, ZNF66, DDX3X, PPP6R1, RCHY1, NDUFA1, LTA4H, MTIF2, PPP1R13L, TFG, ETV3, LZTFL1, KDM2A, ZNF286A, PFAS, TMEM109,
UTP15, CNTRL, GTSE1, PPID, PSMD11, GSE1, ZNF180, ZNF394, ATG5, SLC35F5, PRKCE, MTA2, SUPV3L1, RWDD1, NCAPD2, SNAP47, ZNF846, ING3, SLC41A3, PTPA, MVB12A, CYRIB, UEVLD, BLTP2, NFATC2IP,
ACKR2, SYNCRIP, RAPGEF6, GPALPP1, MTRFR, EIF1B, APBA3, FTL, APEX2, SUPT6H, YBX3, CEP350, RNF207, NSRP1, PMAIP1, PNPLA8, GARS1, NCBP2AS2, EDRF1, SF3A2, PDE12, SSX1, RNASEH2C, SAP30L, TMEM209,
YIPF3, PDCD7, SNRPD2, HIKESHI, SNRPA, FAM32A, DCTN3, PLPP6, MED22, VIRMA, MRPL54, FAM162A, NDUFA13, RXRB, MEGF8, MEX3A, INTS3, FAM91A1, PIERCE1, PRKAR1A, CDCA2, EBAG9, ZNF524, ARL6IP1, ADCY7,
PDE11A, SEPTIN7, FAM187A, NPM1, CFAP298-TCP10L, SPN, AP1G2, SLC35B1, MED15, HNRNPR, SLC25A24, DAPK2, BAG6, AMIGO2, METTL2A, COX17, FAM110A, CHAMP1, VPS41, SPI1, PTRH2, ZNF782, MRNIP, MALSU1, THADA,
C3AR1, MIB2, C19orf48P, RANGAP1, FAM234A, WDR74, CSDE1, OAZ1, GON4L, GTF2F1, IER3, SF3B2, TJAP1, CUL5, GTF2H3, NFIA, MID1IP1, ANK3, EDC4, DAZAP2, ATP7B, NFYA, PSME2, NCAPH2, KLHL18,
ZKSCAN1, NDUFAF1, FIBP, GTF3C3, RPS27, MMP9, SNRNP48, DNMT1, CDK5, ZNF343, FANCD2, BTF3L4, PPP3CB, ZPR1, RPL21, PIGC, SLC39A7, MAN2A1, PANK4, AHSP, KLHDC3, TPRN, ZNF217, EIF2B2, CEP290,
CDCA8, TPRG1L, BET1L, MCM4, TTC1, ATP5MF, TRIM39, DEUP1, FAM13A, TSSK3, SRSF3, SZT2, SUGT1, MROH8, NECAP2, MYD88, PIK3R1, STX10, NDOR1, RALY, RGL2, CCNE1, PLAG1, SRSF4, BMPR2,
CLDN7, ZBTB47, ZNF184, CORO7, C6orf62, ZNF200, RPS21, STK4, NAA30, ZNF557, C5orf15, ODC1, RHAG, CCDC117, NAA38, UBXN8, PRPF38A, RBMX, ODAD3, ZNF430, USP36, PRPF40B, C20orf96, TRMT1, RAP2A,
SLC25A38, FANCB, BPGM, DGUOK, KRABD2, AMOTL1, B3GNT2, SLC25A32, PAGR1, IKZF4, ZNF45, MAPKAP1, KCTD7, MCM3, MED1, IQCH, IFITM1, ZNF257, C1RL, PWP1, SLC52A3, POLR3F, EIF2S3, MOSPD3, AHCY,
RNF144B, RCBTB2, UQCRB, DCUN1D5, VAMP7, OGFR, AP5Z1, PIGS, TNRC18, TRIM21, ARAF, DYNC1I2, RPL27A, FCSK, ODAD1, ADGRG1, USP10, UBA5, PAX9, ASH2L, POLR2M, POLK, KCTD13, BLTP3B, VRK1,
GPR35, CYBC1, TRMT6, SKIC8, ZNF43, SASS6, CLPP, MAMSTR, TMSB4X, ZNF251, FAM218A, SNX5, DOK1, MTIF3, KMT5B, NOL8, EFTUD2, RBM48, RPL28, MYL11, SAP30BP, NOL6, FUNDC1, VPS35L, CATSPERG,
MPDU1, STAU1, RPL19, TMEM222, TBC1D14, DCN, ZNF500, OGG1, DBR1, KHDRBS1, ZNF707, PEX39, PIGT, DENR, ZNF740, NPRL2, MACC1, RPL35A, LCMT1, POLR2H, ZNF480, MDH1B, NHLRC3, ITFG1, TOR1AIP1,
RPL12, DNPEP, CACYBP, GABBR1, ATXN7L1, RPL30, ZNF623, CHD8, CD55, ZSCAN20, GOLGA1, RASA1, ZNF219, SSR4, TLE3, CASP8, H3C1, ANAPC4, APOBEC3C, CCL2, RTTN, M6PR, RIOK2, TINF2, NLRP7,
MRPL10, PNKD, TOMM7, KIAA0319L, TBC1D19, HSPE1, C18orf54, MYRF, AAGAB, RCCD1, ATP5F1E, H2AC11, SEL1L, TTL, TBC1D10A, UBE2D3, IST1, GLE1, PRDX5, MARS1, ZDHHC14, PLXNA2, ZSCAN22, DFFB, SLC43A3,
TRAPPC4, ANXA3, SNX19, TM9SF3, TRPC4AP, RAB25, HSPA4, E2F4, MARF1, PRKAA1, YIPF5, ZNF485, MEF2B, UPF3B, ZNF708, C19orf44, HBP1, ZNF329, CYCS, SCNM1, ARV1, SOCS4, SRSF2, RCAN1, ZNF721,
PRDX2, THAP7, MYSM1, SPEN, GALNT7, BOD1, TSPAN3, WDR59, FUT6, FBXW5, ZNF665, DSTYK, DQX1, THRAP3, CPOX, SAMD9, ZFP64, ADAR, SETD5, WDR89, CCDC22, POMP, ARMC1, INO80B, PRKACA,
DCAF16, POLDIP3, TFAP2A, SACK1H, PPP2R3C, TMEM167B, POU2F3, CDKN2D, FBXO34, ZNF528, DEK, PPP2R5E, DEF6, LEF1, MRGBP, FLAD1, SNAPIN, CNIH4, RMND1, DCAF7, DFFA, ZBTB20, CIC, ZNF160, LYRM7,
ZNF675, CALM1, C8orf76, CNOT2, WASHC3, ANKRD13C, SLC13A3, AADAT, COMTD1, MRM1, ANKIB1, POLR3D, TIAL1, H2BC17, SLU7, HELB, MAZ, TRMT10A, SF3B1, RPIA, AIDA, ZUP1, ZC3H11A, SETD6, CEP162,
CES2, HEATR1, LARS2, SEC22B, SAT1, TIMM10B, ANKRD17, DDX47, OR10W1, RND3, ASF1B, DNAJB14, PPIL1, ATP6V1G2-DDX39B, MRPS33, RAB21, ERGIC2, STIL, TADA1, TUBA1C, AKT1S1, MRPL19, UFSP2, UPK3BL1, SLC44A1,
BCORL1, TTBK1, ACTR6, MICB, SARS2, MIER1, TXNL4B, PIK3CG, GNL2, TZMP1, SMIM20, THEM4, YJU2, ZNFX1, CCDC14, FGFR1OP2, PRDX1, DAB2, RPL5, STAMBP, PRR3, AP4M1, TPP2, RPSA, EIF5,
TMEM160, DNAJC25-GNG10, RNF168, B9D1, MRPL22, SRA1, AHCTF1, POLRMT, RIOX1, C2orf68, PROCA1, PHKB, CIAO2B, NOLC1, CNBP, ALKBH1, KIFC1, CSNK1D, FBXL5, HOXB4, ZNF335, CYB561D1, SH2B1, EZH2, KIFC3,
CWC25, DDX50, NUDT7, ZNF699, CT45A10, FYCO1, SPRTN, MCTS1, CXCL2, RBM19, PUM3, DBT, FKBP15, FLOT1, CRACR2B, RHBDD2, TOR1B, ZBTB14, FBXW9, TIGD7, ZNF790, SHLD2, DDX39B, ATG16L1, C12orf76,
MCUR1, PSMA4, LTN1, KIF18B, NFX1, TTC8, CCNDBP1, RBMX2, MTG2, TIPIN, SEC61A1, ISG15, ARID2, MEMO1, RAB8A, ZFYVE28, AKAP8L, SNRPD3, ZBTB7B, PEMT, UBE2Z, WDFY3, RASSF7, SNX11, GFM1,
COBLL1, ZNF24, NOC2L, SPATA24, C2orf76, GTSF1, KIN, MED28, FPGS, E2F3, BCL2L12, ARMC5, BRD8, SDF2, KDM4D, CDC14B, SLC38A2, BST2, S100A1, IPO7, CDKN2AIP, KDM3A, CDC40, LDLR, CACNB3,
CD46, APOBEC3G, EXOG, ZSCAN30, GPR108, GALNT2, ZNF576, FAM50B, KRCC1, RPS26, PEX1, CETN3, ZNF326, CARHSP1, CDK17, NRDC, ATL3, TET3, EFHB, SSR2, GTF2B, GRM7, NCBP1, LZTS2, ACIN1,
OSER1, ZNF142, BIN3, DEPDC5, GOLGA5, ADNP, SPAG8, H1-4, BUB3, BBLN, LCORL, MAP3K11, DDIT4, CDC20, RAG1, MORN4, SSNA1, SPATA1, YWHAG, SLC31A1, MZT1, CSAD, VGLL4, ZNF774, MRPS15,
TSSK6, TOB2, TFB2M, PIPOX, LAMTOR5, TTPAL, SEC61G, RPL13A, RSRP1, LRRC41, CNPPD1, RBM43, RBM41, POLR2E, USP30, FSCN1, COQ9, PNCK, C16orf95, SS18L2, APOL1, FOXO4, SLC67A1, PSMD4, MGME1,
ATRAID, EGFL7, MRTO4, GSK3A, CENPU, ZNF107, SLC39A8, POGZ, MPC2, EIF5A2, USO1, RPL10, HTATSF1, LTAP1, BLOC1S5-TXNDC5, DBP, MAD2L1, RAB27A, THAP11, RRM1, JARID2, B3GNT8, CEBPG, RNF25, HNRNPH3,
ARHGEF18, PUS3, RANBP1, CNST, SFI1, FRS2, COX14, GPX1, THUMPD3, BTK, ZNF841, STK40, WBP4, SMUG1, DNAI7, KCNK9, ATP5PF, VASP, KARS1, ODAD4, PABPC4, ZNF579, FMO4, NGLY1, ABHD10,
AP3S2, ANXA2, ZNF614, ZBED8L, TAF12, NEU1, PNPLA7, ARL16, NNT, TRIM29, DCTN2, CYB5D1, PARG, RBIS, SCOC, DENND4B, LYPD5, CCT3, PPP1R15B, SHLD3, KPNB1, SFR1, TMEM38A, HDGF, PRR13,
MED10, PPIH, BRAP, SAMM50, ZFAND3, SNRNP27, YKT6, EXOC1, MRPL36, RECQL5, ANKRD42, ZNF3, PRKAB1, OR52W1, CHURC1, MFF, YES1, FAM120B, PPP2R1B, PHPT1, RAD51B, CDK5RAP3, PDXK, NAT1, UTP25,
MTLN, MFAP3, TM7SF2, RAB4B, TMEM184C, NSFL1C, PRMT5, DRC9, EIF3I, CCDC15, AZI2, TMOD3, DLL1, SEC14L1, ZDHHC5, MEX3C, COX7A2L, STIM1, CLINT1, CDC123, COPS7A, RHOB, SUMO1, PCNP, WDR11,
BMS1, NR2F6, CEP57L1, RPS25, NUP37, HAGH, TMEM245, DHRSX, ALMS1, USP3, PNPLA4, CAAP1, GLB1L, AUP1, GAS2, PMPCB, ZNF611, ENTR1, CBLN3, MRPS21, PHLPP1, MAPK1IP1L, STMP1, SPHK2, CDC50A,
PSMC2, FNBP1, TRIP12, TIGD6, ZNF875, NME2, DDX19A, ITGA2B, IPO13, RGS5, SMARCC1, PTPN7, CENPP, ST6GALNAC1, FER, IL5, VKORC1, JUNB, RRP12, ILK, GTPBP8, EIF4A2, ZNF263, ENDOG, PSME3IP1,
CREBL2, IER2, ATG16L2, NEMF, NELFCD, SGK1, EYA3, HMGN2, KIF13B, TMEM127, RSU1, SLC61A1, WRAP53, SKP1, ZNF41, UNC45A, NAA20, SLC33A1, LSM1, IPPK, CUTC, SDR39U1, AGGF1, TRGV5, TSPYL2,
IKBKG, PRUNE2, TATDN1, MRPS14, FAM204A, RAP1GAP, ZNF225, PLAC8, EIF3D, NLRP4, WRNIP1, IQSEC3, NUDT1, EDARADD, ZNF599, METAP1, UBAC1, TXNL4A, WIPF2, SPATA33, BCKDHA, CORO1C, KLHL8, CIP2A, ENOX2,
ETS2, BBIP1, SLC71A3P, LOXL3, TBPL1, CCNB3, DR1, UPF2, NLRP2, THBS4, TMEM14A, RPL38, JUN, CEP55, DHDDS, LEMD3, GTF2F2, TRAPPC2, PLEKHM1, DDA1, LMNB2, PNPT1, TAF5, RPS19, HGH1,
UTP23, SMPD3, ADPRHL1, PSMD8, CALR, FBXL19, PPP4R3B, NR0B2, NECAB3, PRKCSH, ADGRB2, SELENOT, CDC25B, NDUFB8, ZNF546, PPP1R12A, PALB2, LRGUK, RAP2B, ZNF606, USP28, EFNA3, H3C15, KIF20B, IDNK,
NMRK1, HMG20A, TLE6, TSTD3P, ICAM1, ARMC8, RTBDN, PAQR4, NUP205, PHF11, VIM, EXOC7, REXO4, MSANTD4, UBR7, ANKRD13A, SMNDC1, FBXO5, ZNF134, STARD10, GANC, TXNIP, TRNT1, TAX1BP1, MRPL33,
CRAT, XRCC5, PLAGL2, MFN1, AFG1L, USP38, NMNAT1, BTD, ANKS3, EIF2AK3, CASKIN2, UMPS, SCYL2, USP39, GNAI2, MRPS30, GUCD1, SRP72, VMA22, ZNF212, LPCAT4, RPS3, RFC5, ATG14, NICN1,
CTNND1, U2AF2, EPRS1, EDEM1, ZC3HC1, TRMT11, ZNF689, UBE2A, HSF1, PIAS2, STAM2, TMEM115, SHARPIN, SPATS2, ARPC3, TRIP13, B9D2, INTS1, EP300, B3GNT3, EIF3F, SEC11C, CYREN, CHORDC1, ATPAF2,
DNAJC1, ZNF736, CNBD2, VAMP8, BZW1, SEM1, UBL5, MRPL2, LPO, SNRPE, ARK2N, EGLN3, OGT, PCBP1, TMEM182, LMBRD1, VPS45, ANKRD49, CUEDC2, FTSJ1, LNX1, TRAK2, ARL5A, PAPOLG, PARP2,
TEX10, DNAJC25, SHPK, PSMC4, RTF2, CHFR, CEPT1, KCTD9, PEX7, JKAMP, KDM1A, NACA, SLC37A3, PARP3, COX7B, ZNF785, POGLUT2, USP43, RSBN1, MRPL34, SNX25, RNF220, CHURC1-FNTB, TOR3A, SNAI1,
UBQLN4, IFI35, APBB3, ANLN, LMO2, PANK3, ZNF277, COA6, TMEM87A, MTX3, GABPB2, ZMYND12, MPZL3, SP140L, SLC38A10, AAAS, SMARCAL1, SUCLG1, RNF34, EOLA2, KDM4A, ESRRA, EPS8L1, NEDD8-MDP1, SFPQ,
EXOSC6, ZNF91, ZNF678, SRSF7, SIRT7, C17orf75, SDHAF2, TMEM11, ASPSCR1, TUT1, ZNF558, CFAP57, STX12, SYNJ2BP, ELF2, FERMT3, C9orf72, BCL2L13, CELF2, TUBGCP6, ZNF337, RPS6KB2, DNM1, MAPK3, ZNF431,
GPBP1L1, MISFA, TANK, TMTC3, ZNF569, PREPL, NR3C1, GPS2, TMEM59, STX8, SGF29, ITGB1BP1, ZNF600, GET3, ETAA1, TENT5A, ZBTB26, ZNF700, AGPAT1, MAGOH, MRPL32, PWWP2A, FXR1, CLDND1, CLP1,
TMEM138, KIAA0825, SAP130, FASTKD5, BLOC1S1, TCF12, WASHC2C, ALKBH6, RNF4, CAPN10, PSMB7, ARHGEF37, UBP1, PAXIP1, PIK3C3, HSP90B1, WDR76, DDX39A, MAK16, TYMS, CDHR3, PET100, ZNF510, STYXL1, EPM2AIP1,
ADAMTS3, TRAPPC8, ATP5MK, ATP5MC1, CCDC144NL, SNX27, WDR83OS, SNRPG, GEMIN8, YBX1, SLC24A1, CENPT, TBC1D22A, MECOM, ZFP36L1, PSMD10, MIPEP, CSNK2B, RNFT2, TTC16, NCSTN, NKIRAS2, TTBK2, DYNLT2, TMEM69,
CCNT1, PNN, AMMECR1L, RPS23, ZNF561, EML2, LONP1, TECPR1, SESN2, SLC4A2, EED, AP3B1, HIPK3, SPG21, DNLZ, PIH1D1, MAP1S, CNOT11, SMIM12, ANAPC5, TIPRL, STK36, ZNF197, TWF1, ALG1,
LRRC23, SNIP1, IDH3G, BCS1L, NOL10, PHAX, COQ6, IMP4, MBNL2, SLC38A1, MGAT2, POT1, FBXO38, C3orf38, CHMP2A, RAD54L, ERBIN, SDHC, PPP1R12C, CPTP, MIDN, STAT6, ADAM9, MATCAP2, FAAP20,
LAMTOR4, CSNK1E, DDX11, ENAH, IQUB, NME1, ZNF398, ZFYVE16, PLEK2, PLEKHA4, DIABLO, EIF4E, MED8, COP1, TRAPPC1, TPRKB, DNTTIP2, ZNF680, TMCC1, ANKRD16, LRRC28, HSPB6, OFD1, C8orf33, PHKG2,
ZNF143, DDIAS, ZW10, SLC30A6, KLHL21, COQ3, ZNF770, TRIM41, OMA1, WDCP, GZF1, TRIM23, C11orf52, TMEM126A, NCK2, AGBL2, PRCP, CCDC163, PATZ1, PAWR, PHACTR4, PES1, EDC3, CDCA3, NR1H3,
HPS3, RPS29, DCLRE1C, MRPS18A, CCDC7, MCM9, SAV1, PLEKHM3, LOC441493, GALT, RAB3IL1, GPN1, ZNF267, SHOC2, CCDC150, SEC23B, NMT1, RFESD, R3HDM2, TDP2, POLDIP2, CTH, ALPK1, EXOC8, TREML2,
TRMT44, ACTN3, SLC3A2, KNSTRN, GTF2A2, KLHDC4, ABRAXAS1, RAD51C, VPS4B, PJVK, IPO5, TBC1D25, NUBP1, PRDM10, CDK13, ZNF174, PACC1, IQGAP3, ARL1, NUP107, TRIB1, TYW2, MRPL3, KBTBD6, CLN3,
RANBP6, ADORA3, ZNF235, ABCD4, FAM111A, PSMC6, EIF3K, COX6B1, KCTD5, USP4, CCDC71, RNF43, ZKSCAN4, PPP1R8, DCK, ZNF23, ALKBH5, MYO18A, HIPK1, NLRP1, USP53, NUBP2, VCPKMT, PAPOLA, BCL2L2,
ELMOD3, NR6A1, UXT, TTC3, INPP5F, SACM1L, HINFP, ATG12, SPC25, LNP1, MR1, AMBRA1, DNASE2, POLR1B, MKRN1, UBE2V2, SETDB2, RTN4IP1, KIF14, ZNF749, TRAPPC6B, CHMP4B, ZNF416, TTLL11, MAU2,
TRIM6, SEC31A, ZNF19, KRABD4, TDG, RUSF1, SPACA5, CFAP119, GNL1, E2F2, ZNF830, INKA2, KIF2A, STXBP3, UBE2L3, NOB1, CCDC61, PGP, ANKRD40, PAFAH2, NLN, ZFC3H1, GPANK1, TRMT61B, PIGV,
SMIM15, HEXIM1, G6PD, TRIM11, STAG2, OPA1, PRADC1, DLGAP5, TTI2, FZD9, REXO2, RNF126, CYB5D2, LARS1, E2F8, ACSM3, BUB1, HAUS6, WWP1, VPS26C, ULK4, RBM15, METTL14, NCAPD3, BORCS5,
CCT8, TFPI, CHCHD2, POLR3K, CERT1, CDC37L1, IL23R, BCL10, SLC9A1, ZNF878, ZNF684, MAF1, STOML2, RABGGTB, ZNF484, SLC25A6, RPL26, APC, KIF3B, LSM14A, EHD1, PLRG1, MRPS28, ARID4A, MAN2B2,
TCEA2, NAXD, KYAT1, ZNF148, HOOK2, RGL1, CCDC24, MFN2, NTHL1, PPP3R1, DLX1, ZNF578, NEIL1, CDKAL1, KIF27, RO60, NFKBID, PDF, MUL1, H2BC4, MSL2, ZNF701, ZNF320, KATNB1, DHX33,
INTS13, CLIP1, ARPC5, CREM, AP1S2, CDK20, KANK1, PHRF1, XPO1, SH2D2A, MFSD11, RCE1, DAXX, MDH2, LMNTD2, MEIS2, VEGFA, MYCBP2, CLIC1, ALG10, EEF1E1-BLOC1S5, COX11, C4orf46, STK10, AK9,
SERINC4, PPME1, NOS3, DPY19L3, FBXO45, TOR1A, MYO9B, C9orf85, ZNF224, IPO11, USP16, DCTN4, INTS8, AP2M1, LRFN4, C2CD2L, VPS26A, SYT11, NASP, ZNF264, H2AC4, COPS5, DTD1, MED27, ALKBH3,
DRC7, IL5RA, HEPH, CHCT1, ADH5, ELOVL6, EIF4A1, DUSP19, ETFRF1, KRABD5, SERAC1, ZNF229, ARHGAP19, C8orf44, RAD51, TFB1M, ZCRB1, TMEM260, ZNF747, IK, CCDC47, ENDOV, MCPH1, TMIGD3, PARPBP,
C4orf33, CALML4, UTP3, RPS13, TOX4, EIF2S1, TMEM102, NOL11, WBP2, BUD13, RNPEPL1, STX16, RCBTB1, RNMT, RGS19, GNPDA1, YTHDF2, KLC4, SNX1, VCP, SORBS1, MGRN1, FYRD1, INTS14, FAAP24,
RB1CC1, TADA3, VPS33B, NOA1, RPA2, RNGTT, WDR47, CFAP99, PDIA5, FNDC11, WEE1, FICD, RPL10A, PICK1, RAD1, ZNF670, TRAFD1, IPO4, MEPCE, NDUFAF8, H2AC12, DNAJB1, COQ4, EARS2, SELENOW,
KY, MRPL21, ZNF653, NAPA, EAPP, HMGN4, ZDHHC13, APTX, AAR2, MRPL52, MRPS31, KMT2E, WDR45, ZNF136, TMEM35B, CTU1, NMD3, WDR44, ITPR1, RHBDL1, BCCIP, WNK1, TMX1, SNRPC, MRPL41,
PSMA2, COIL, MTMR12, ATP5MC2, LENG8, NME7, NDUFAF7, TK2, GTF2H1, NSMCE2, GPN2, SIAE, NKIRAS1, TNPO2, ZC2HC1C, ITPR3, KCTD3, FBXL6, HARS2, ZSCAN16, HNRNPL, MON2, SIPA1L3, SNX10, UMAD1,
EAF1, PGM3, NDUFB5, ZHX1-C8orf76, ZNF417, STRIP1, ZNF845, COPS2, SMG7, ZSWIM8, ADTRP, SLC25A15, ITGA7, ATP13A1, TPM3, FNBP4, EMC7, ACLY, RAB14, CUL7, SLX9, ZNF211, FKBP2, LIN54, RBM27,
NAGPA, C2CD5, TARS1, TTC13, INO80C, FADD, GRM1, TMEM208, ARL2BP, CENPQ, ARL5B, TOP3A, RBM28, PARN, MAD2L1BP, SMIM13, PPIP5K2, FKBP14, LACTB2, SCAF1, KCTD10, LRTOMT, LRWD1, SMG8, ZBED5,
DNAJB9, TMA7, ZNF697, RPL7A, CCDC85B, TOE1, ERCC5, CABYR, GPR63, DTWD1, ANGPT1, EBNA1BP2, HPS5, CKS1B, RNF31, GRIK5, KCNC3, OLA1, MAP4K1, BUD31, NAPEPLD, PHTF1, OXR1, RAD23B, PSMB5,
MTRF1, RAPGEF3, PABIR1, MRPL13, ARID3B, CERS6, CFAP61, ADAM15, MIEN1, JMJD1C, QRSL1, ABCE1, TCERG1, SYNJ2BP-COX16, GALNT11, ATPSCKMT, TRIM68, PRKAG1, MRPL24, PXN, FAM149B1, PKMYT1, ATF7, TMEM218, RUFY3,
RARS2, CAST, MED31, MTHFD2, RBAK, ZNF35, ZNF772, UFM1, MRE11, SLC25A5, FAM168A, TACO1, SYCE3, AIP, DDX27, RFT1, CAMKMT, RAD51AP1, SCLT1, RBM12, KAT6A, KIAA2013, YIPF4, HMGN5, DCAKD,
LIPC, MEA1, ISCA2, TRMT112, FANCM, TSLIG2, ABI1, ZNF691, ZEB2, MYL12A, DNAJB13, SFSWAP, AP4E1, C19orf25, CXCL1, HMBOX1, ZNF321P, POP1, ALG3, CCDC86, SNTG2, SP1, KANSL2, ZNF487, BTF3,
NPC1, BRCA1, EIPR1, ZFP37, MTRF1L, ZNF213, SLC52A2, SNX8, ZC3H18, RPL41, DHRS12, USP54, SERP1, AFG2A, HUWE1, FAM117B, RPS15A, EZR, ZFAND2A, MUC1, CBLL1, ZNF432, UBXN6, TIMELESS, PFN1,
SCAP, INTS9, DNAJB6, MICOS10-NBL1, ACTR1A, QARS1, TMEM268, UQCC3, POLL, ZMAT3, PPP1R21, TMEM14B, ZNF311, DGKA, MED30, NDUFB1, WDR4, ARHGAP25, TERF2IP, WTAP, UBE2M, PRKCI, CITED1, TM4SF19, SNF8,
RNF181, CCDC137, ANKHD1, PPRC1, FBXO7, RBKS, RFXANK, CENPF, SNRPD1, EEF2K, TAB1, TMCO1, DPP9, PHF8, HSPBP1, EIF2B5, DIAPH3, OSBPL11, USP24, HMOX2, TNIK, KCTD2, CT55, PGAP3, CDC26,
RMC1, NCDN, SIRT3, SH3BP2, PLPBP, ANGEL2, GDF15, SRSF1, HSD17B7, HNRNPA1, C3orf86P, BORCS8, MAN2C1, LMNA, COG2, CHMP3, RPA3, DNAJB12, ZMAT5, CCDC25, RBM39, ZNF616, PTER, SLC25A16, EME2,
CEP97, DGKE, MTF1, MRPL20, RAN, LRRC61, AHI1, FPR1, SYS1-DBNDD2, YWHAZ, MTBP, ZNF266, UBA1, OSTC, SLC25A42, NR2C2AP, LEMD1, MAP3K7, ZNF324, NUP88, AURKA, GTF2A1, WAC, RPL27, ST6GAL1,
P4HA1, SAXO6, UQCR10, SCYL3, TP53BP1, SUGP1, PPP2R2C, GSTM4, PROSER3, TCF25, HARS1, NSUN6, SLC39A14, MSTO1, STPG2, ZNF384, GOLGA3, GPBP1, OPRL1, PDS5B, POLE3, HGS, ADIPOR2, PRKX, NUDCD1,
EIF2B4, DNAJB11, BKGD, IFT70B, RRP15, FH, BLOC1S5, SWT1, DRG2, GUF1, KXD1, AK2, COXFA4, DCP1B, NUP62CL, SLC35A3, FOXRED1, SLC25A44, TMEM234, TSTD2, SMS, URI1, ZNF791, ERCC1, MRPS2,
CHMP1B, DCBLD2, ZNF816, GLRX5, RGS6, PEPD, SCARB1, TPD52L2, HSD17B11, UBR2, NCAPG, DSE, CCNG1, RFK, KRT13, ZNF37A, MORF4L2, BAG4, DCTN6, ALAD, USF3, ZNF668, MAGEB1, RAC1, SERPINB1,
ABCC5, DNAI4, OR1Q1, TOP2A, ZNF226, MYC, QSOX1, RAB30, TRIM61, C1D, UTP20, NUFIP1, EFCAB11, HCFC1, TAF3, LMTK3, H1-3, SCO1, LRRC45, RABEP2, PPP2R5B, PCGF1, FBXO32, AKAP17A, RABGEF1,
OAS3, NDUFA2, ARPC1B, MRPL1, AJUBA, AKTIP, SLC25A25, CCDC80, EIF2AK1, GHDC, MRPS18C, PLTP, MYOM3, PDCD10, HNRNPH1, ESD, UGP2, LDHA, ZNF709, PDSS2, H2BC5, CDNF, FAM135A, TAGLN2, YIPF2,
PLCD1, EXOSC3, TM2D3, DDX51, SHOX2, CPEB3, SFT2D1, SLC36A4, NRDE2, TXNDC15, UBE3B, WDR82, OGA, CIMIP5, ARHGAP11B, COQ10B, SRD5A1, CSTF2, SFXN5, ATXN7L3B, CEP192, BECN1, ACYP1, HSPA1A, RPL17,
VTI1A, RACGAP1, ZNHIT3, SMC6, COA5, TSEN54, TUBGCP4, TOR1AIP2, C1orf167, REPS1, MED19, TBC1D5, SNAPC5, ARMH3, CD33, ZBED8, AGA, CASP7, TUBB4B, TAF13, TSLIG3B, SLC25A36, LYSMD1, CLK2, ZSCAN32,
ARID4B, DDX19B, HROB, PIK3CA, SSU72, TDRD3, RCN3, TTC17, CLTA, CDK8, CLASP1, PHKA2, PRR14, STARD6, IKBKE, PMPCA, NGRN, FUS, YWHAB, PHTF2, STUB1, PSMD12, COG4, TRIM25, PFDN6,
PUM1, TENT2, PIDD1, P2RX6, FBL, ORC4, SREK1, ARF4, ZNF821, MAP1A, NOPCHAP1, SUGCT, ZNF669, GGA1, RAB40C, FPGT, ACTG1, ITPRIP, KAT8, HSPA9, TFPT, DDR1, ZNF33A, HEXA, VRTN,
USP31, SGO1, MTX2, BAG3, IL17RD, TMEM70, HIVEP1, EXOSC1, LYPLA1, THAP5, ZCCHC10, RNF5, SLBP, NUF2, DCAF12, ZMAT2, FHIT, HARBI1, PHF19, MYO15A, VPS16, ACP2, SAMD4B, ITPA, AURKC,
KMT2A, DDIT3, DUSP1, DZIP3, TXLNA, SH3BGRL2, TRIM16L, HSPA13
